# TG(22:5(7Z,10Z,13Z,16Z,19Z)/20:3n6/o-18:0)

Organism: Homo sapiens
Source: Harmonizome dataset HMDB Metabolites of Enzymes
Set type: metabolite
Association: protein-metabolite associations by manual literature curation
Measurement: association by literature curation

Genes (34):
- LIPA (lipase A, lysosomal acid type)
- P4HB (prolyl 4-hydroxylase subunit beta)
- CEL (carboxyl ester lipase)
- CETP (cholesteryl ester transfer protein)
- APOC3 (apolipoprotein C3)
- PNPLA3 (patatin like domain 3, 1-acylglycerol-3-phosphate O-acyltransferase)
- MOGAT1 (monoacylglycerol O-acyltransferase 1)
- PLB1 (phospholipase B1)
- LIPE (lipase E, hormone sensitive type)
- CD36 (CD36 molecule (CD36 blood group))
- CPT1B (carnitine palmitoyltransferase 1B)
- APOA5 (apolipoprotein A5)
- APOE (apolipoprotein E)
- MGLL (monoglyceride lipase)
- APOB (apolipoprotein B)
- MTTP (microsomal triglyceride transfer protein)
- CPT1A (carnitine palmitoyltransferase 1A)
- PNLIPRP1 (pancreatic lipase related protein 1)
- PNLIPRP2 (pancreatic lipase related protein 2 (gene/pseudogene))
- LIPF (lipase F, gastric type)
- APOA1 (apolipoprotein A1)
- DGAT2 (diacylglycerol O-acyltransferase 2)
- LPL (lipoprotein lipase)
- SLC27A1 (solute carrier family 27 member 1)
- LIPG (lipase G, endothelial type)
- APOA4 (apolipoprotein A4)
- CPT2 (carnitine palmitoyltransferase 2)
- PNLIP (pancreatic lipase)
- DGAT1 (diacylglycerol O-acyltransferase 1)
- MOGAT2 (monoacylglycerol O-acyltransferase 2)
- PNPLA4 (patatin like domain 4, phospholipase and triacylglycerol lipase)
- MOGAT3 (monoacylglycerol O-acyltransferase 3)
- LIPC (lipase C, hepatic type)
- CES1 (carboxylesterase 1)

Link: http://www.hmdb.ca/metabolites/HMDB55860
